Pipistrellus nathusii: curated Gene Ontology annotations
Source: UniProt-GOA
Evidence codes: ISS sequence or structural similarity

mitochondrial inner membrane (cellular component, GO:0005743)
- MT-CYB (Cytochrome b): located in, ISS
